Gene list: receptor tyrosine kinase binding (GO:0030971)
Species: Caenorhabditis elegans
Database: WormEnrichr library Coexpression Predicted GO Molecular Function 2018
Set type: genes predicted for the term from their co-expression with genes already linked to it

Genes (150):
aat-3, aex-3, alg-1, alr-1, asd-2, atf-2, atf-6, atgp-1, B0198.3, blmp-1, C17H11.6, C24A8.6, camt-1, ccb-1, cdk-14, ceh-20, cest-16, cfi-1, che-3, cpna-5, cst-1, cst-2, daf-19, daf-3, dep-1,
dgk-1, dlg-1, dlk-1, dnbp-1, ebax-1, efn-2, egl-15, egl-19, egl-2, egl-30, egl-44, egl-46, elt-3, eps-8, exc-7, F14B4.1, F43B10.1, F47G4.4, F54D1.6, gap-1, gap-2, gid-2, gpa-7, grdn-1, H10E21.5,
hbl-1, hda-4, hif-1, hst-3.2, inx-1, inx-10, inx-12, inx-13, inx-5, jmjd-3.1, jnk-1, kin-20, kin-29, klc-2, klp-11, klp-3, kpc-1, ldb-1, let-526, lgl-1, lin-1, lin-10, lin-14, lin-17, lit-1,
lrk-1, madd-2, magi-1, mapk-15, marc-4, mec-8, mig-10, mig-15, mrp-1, myrf-2, nab-1, nhr-25, nhr-3, nsy-1, nsy-4, osg-1, peb-1, pha-4, plc-1, pros-1, ptl-1, ptp-3, ptrn-1, rei-2, rga-2,
rga-9, rgl-1, rhgf-2, rpm-1, rrc-1, sad-1, sem-4, slo-1, sma-9, snf-1, soc-2, sor-1, stn-1, sup-12, sup-26, syd-1, syd-2, syd-9, syg-2, sym-2, tmc-1, tmc-2, tpa-1, tsp-14, ttx-1,
ttyh-1, tub-2, twf-2, twk-31, unc-10, unc-103, unc-115, unc-129, unc-13, unc-14, unc-2, unc-36, unc-43, unc-5, unc-51, unc-53, unc-73, unc-82, unc-9, vab-15, vhp-1, Y67D8C.9, ZC190.4, zfh-2, zfp-1
